creatine transmembrane transport
Sus scrofa, Gene Ontology annotations

The directed movement of creatine across a membrane.

Identifier: GO:0015881
Parent terms: is a monocarboxylic acid transport; is a modified amino acid transport; is a carboxylic acid transmembrane transport
Aspect: biological process
Evidence codes: IBA biological aspect of ancestor; IEA electronic annotation

Genes annotated directly (3):
- SLC6A8 (solute carrier family 6 member 8): involved in, IEA
- SLC16A9 (solute carrier family 16 member 9): involved in, IEA
- SLC16A12 (solute carrier family 16 member 12): involved in, IBA; IEA
